Gene list: interleukin-4 receptor complex
Species: Homo sapiens
Database: Harmonizome dataset COMPARTMENTS Text-mining Protein Localization Evidence Scores
Description: A protein complex that binds interleukin-4 (IL-4) and consists of an alpha chain that binds IL-4 with high affinity and a gamma common chain that also forms part of the interleukin-2 receptor. (Gene Ontology, GO_0016516)
Set type: cellular component
Association: protein-cellular component associations from automated text-mining of biomedical literature
Measurement: association by text-mining

Genes (19):
IL4R IL4 IL13 STAT6 IRS2 CCL11 CSF3R IL13RA1 JAK3 FES FKBP1A FLT3 JAK1 CD276 IL2 ACOT7 RPS6KB1 MMP3 IRS1
